interleukin-33 production (GO:0072639)
Mus musculus, miEAA, GO Annotations indirect mature

microRNAs (14):
- mmu-miR-297b-3p
- mmu-miR-467g
- mmu-miR-466o-3p
- mmu-miR-181a-5p
- mmu-miR-466d-3p
- mmu-miR-466b-3p
- mmu-miR-466a-3p
- mmu-miR-466p-3p
- mmu-miR-466c-3p
- mmu-miR-466e-3p
- mmu-miR-541-5p
- mmu-miR-568
- mmu-miR-1b-5p
- mmu-miR-466m-3p
